Organism: Rattus norvegicus
Source: Gene Ontology annotations
Aspect: biological process
Evidence codes: IBA biological aspect of ancestor; IEA electronic annotation

Genes annotated directly (2):
- Pdxk (pyridoxal kinase): involved in, IEA; IBA
- Pdxkl1 (pyridoxal kinase like 1): involved in, IEA; IBA

GO term: pyridoxal 5'-phosphate salvage
Any process that generates pyridoxal 5'-phosphate, the active form of vitamin B6, from derivatives of it without de novo synthesis.
Identifier: GO:0009443
Synonyms: pyridoxal 5' phosphate salvage
Parent terms: is a pyridoxal 5'-phosphate biosynthetic process; is a metabolic compound salvage
